GO term: long-chain fatty acid import into peroxisome
Species: Xenopus tropicalis
Database: Gene Ontology annotations
Description: The directed movement of a long-chain fatty acid into a peroxisome. A long-chain fatty acid has an aliphatic tail containing 13 to 22 carbons.
Identifier: GO:0015910
Synonyms: peroxisomal long-chain fatty acid import; peroxisomal long-chain fatty acid uptake
Parent terms: is a long-chain fatty acid transport; is a peroxisomal membrane transport; is a intracellular lipid transport; is a fatty acid transmembrane transport
Aspect: biological process
Evidence codes: IBA biological aspect of ancestor; IEA electronic annotation

Genes annotated directly (4):
- abcd1 (ATP binding cassette subfamily D member 1): involved in, IBA
- abcd2 (ATP binding cassette subfamily D member 2): involved in, IBA
- abcd4 (ATP binding cassette subfamily D member 4): involved in, IBA
- abcd3 (ATP binding cassette subfamily D member 3): acts upstream of or within, IEA | involved in, IBA
